# lymphocyte migration into lymph node

Organism: Homo sapiens
Source: miEAA, miRPathDB GO Biological process mature

microRNAs (2):
- hsa-miR-21-5p
- hsa-miR-199a-5p
